# deaminase activity

Organism: Pseudomonas aeruginosa PAO1
Source: Gene Ontology annotations
Aspect: molecular function
Evidence codes: IBA biological aspect of ancestor; IEA electronic annotation

Catalysis of the removal of an amino group from a substrate, producing a substituted or nonsubstituted ammonia (NH4+/NH2R).

Genes annotated directly (4):
- PA0148 (adenosine deaminase): enables, IEA
- PA3170 (N-ethylammeline chlorohydrolase): enables, IBA; IEA
- codA (cytosine deaminase): enables, IEA
- PA0142 (8-oxoguanine deaminase): enables, IBA; IEA

Genes annotated directly: enables, IBA (6):
- PA3123 (hypothetical protein)
- PA3499 (hypothetical protein)
- PA4173 (hypothetical protein)
- PA5106 (N-formimino-L-glutamate deiminase)
- PA5339 (hypothetical protein)
- PA5392 (hypothetical protein)

Further genes annotated to more specific terms (9):
- PA3480 (deoxycytidine triphosphate deaminase)
- ribD (riboflavin-specific deaminase/reductase)
- PA3767 (hypothetical protein)
- PA1469 (hypothetical protein)
- PA4543 (hypothetical protein)
- PA2499 (deaminase)
- PA1254 (dihydrodipicolinate synthetase)
- PA1521 (guanine deaminase)
- PA0134 (guanine deaminase)

Identifier: GO:0019239
Parent terms: is a hydrolase activity, acting on carbon-nitrogen (but not peptide) bonds
Child terms with annotated genes: adenine deaminase activity (1); adenosine deaminase activity (4); cytosine deaminase activity (1); dCTP deaminase activity (1); diaminohydroxyphosphoribosylaminopyrimidine deaminase activity (1); guanine deaminase activity (2); isoguanine deaminase activity (1); 1-pyrroline-4-hydroxy-2-carboxylate deaminase activity (1); guanosine deaminase activity (1); 5'-methylthioadenosine deaminase activity (1)
